Organism: Homo sapiens
Source: Gene Ontology annotations
Aspect: biological process
Evidence codes: IEA electronic annotation; IGI genetic interaction; IMP mutant phenotype; ISS sequence or structural similarity; TAS traceable author statement

Genes annotated directly (12):
- COL11A2 (collagen type XI alpha 2 chain): involved in, IMP PMID:12673280
- INTU (inturned planar cell polarity protein): involved in, IMP PMID:27158779
- BCOR (BCL6 corepressor): involved in, IMP PMID:17517692
- MSC (musculin): involved in, IEA
- TFAP2A (transcription factor AP-2 alpha): involved in, IMP PMID:21204207
- INHBA (inhibin subunit beta A): involved in, IGI with UniProtKB:Q04999 PMID:10932194
- FOXF2 (forkhead box F2): involved in, IMP PMID:19276632
- FOXE1 (forkhead box E1): involved in, IEA
- WDPCP (WD repeat containing planar cell polarity effector): involved in, IMP PMID:27158779
- CHD7 (chromodomain helicase DNA binding protein 7): involved in, IEA
- TGFBR2 (transforming growth factor beta receptor 2): involved in, IMP PMID:20101701
- CLDN5 (claudin 5): involved in, TAS PMID:9192844

Genes annotated directly: involved in, ISS; IEA (7):
EPHB2, EPHB3, GABRB3, LOXL3, OSR1, PKDCC, TCF21

Genes annotated directly: involved in, ISS (5):
- MSX1 (msh homeobox 1)
- OSR2 (odd-skipped related transciption factor 2)
- SKI (SKI proto-oncogene)
- SUMO1 (small ubiquitin like modifier 1)
- TGFBR1 (transforming growth factor beta receptor 1)

Further genes annotated to more specific terms (14):
WNT3A LRRC32 TGFB3 TBX1 SMAD4 WNT8A LEF1 WNT7A TGFBR3 WNT11 SMAD2 WNT5A TGFB2 SOX11

GO term: roof of mouth development
The biological process whose specific outcome is the progression of the roof of the mouth from an initial condition to its mature state. This process begins with the formation of the structure and ends with the mature structure. The roof of the mouth is the partition that separates the nasal and oral cavities.
Identifier: GO:0060021
Synonyms: palatum development
Parent terms: is a animal gross anatomical part developmental process
Child terms with annotated genes: secondary palate development (18)
